# histone H3K14ac reader activity

Organism: Gallus gallus
Source: Gene Ontology annotations
Aspect: molecular function
Evidence codes: IEA electronic annotation

A histone reader that recognizes a histone H3 acetylated at lysine 14.

Genes annotated directly: enables, IEA (4):
DPF2, ZMYND8, BRD2, BRD7

Identifier: GO:0140015
Parent terms: is a histone H3 reader activity
